# phosphoric diester hydrolase activity

Organism: Drosophila melanogaster
Source: Gene Ontology annotations
Aspect: molecular function
Evidence codes: IBA biological aspect of ancestor; IEA electronic annotation; ISS sequence or structural similarity

Catalysis of the hydrolysis of a phosphodiester to give a phosphomonoester and a free hydroxyl group.

Genes annotated directly (6):
- CG10747 (uncharacterized protein): enables, IEA; IBA
- CG16717 (uncharacterized protein): enables, ISS
- CG32052 (uncharacterized protein): enables, ISS; IBA
- CG5895 (uncharacterized protein): enables, IEA; IBA
- PLCXD (Phosphatidylinositol-specific phospholipase C X domain containing): enables, IEA; IBA
- Rrp1 (Recombination repair protein 1): enables, IBA

Genes annotated directly: enables, IEA (17):
CG11619, CG14883, CG18135, CG2818, CG3942, CG9394, dnc, gkt, norpA, Pde11, Pde1c, Pde6, Pde8, Pde9, PGAP5, Plc21C, sl

Further genes annotated to more specific terms (10):
CG15534, Fic, CG17192, CG6962, CG15533, pn, nSMase, CG3376, zuc, Pld

Identifier: GO:0008081
Parent terms: is a phosphoric ester hydrolase activity
Child terms with annotated genes: cyclic-nucleotide phosphodiesterase activity (8); C-type glycerophospholipase activity (5); D-type glycerophospholipase activity (2); sphingomyelin phosphodiesterase activity (5); glycerophosphodiester phosphodiesterase activity (6); protein adenylylhydrolase activity (1); glycerophosphocholine phosphodiesterase activity (5); GPI-mannose ethanolamine phosphate phosphodiesterase activity (1); tyrosyl-DNA phosphodiesterase activity (1)
